# rhodopsin kinase activity

Organism: Sus scrofa
Source: Gene Ontology annotations
Aspect: molecular function
Evidence codes: IBA biological aspect of ancestor; IEA electronic annotation; ISS sequence or structural similarity

Catalysis of the reaction: ATP + rhodopsin = ADP + phosphorhodopsin.

Genes annotated directly (2):
- GRK7 (G protein-coupled receptor kinase 7): enables, IEA; ISS; IBA
- GRK1 (G protein-coupled receptor kinase 1): enables, IEA; IBA

Identifier: GO:0050254
Synonyms: rhodopsin kinase (phosphorylating) activity
Parent terms: is a G protein-coupled receptor kinase activity
